CRSP complex
Homo sapiens, Harmonizome dataset CORUM Protein Complexes

Link: http://mips.helmholtz-muenchen.de/genre/proj/corum/complexdetails.html?id=217
Set type: protein complex
Association: protein-protein complex associations from curated complexes
Measurement: association by literature curation

Genes (12):
- MED1 (mediator complex subunit 1)
- MED14 (mediator complex subunit 14)
- MED15 (mediator complex subunit 15)
- MED17 (mediator complex subunit 17)
- MED21 (mediator complex subunit 21)
- MED23 (mediator complex subunit 23)
- MED24 (mediator complex subunit 24)
- MED25 (mediator complex subunit 25)
- MED26 (mediator complex subunit 26)
- MED27 (mediator complex subunit 27)
- MED6 (mediator complex subunit 6)
- MED7 (mediator complex subunit 7)
